Organism: Sus scrofa
Source: Gene Ontology annotations
Aspect: biological process
Evidence codes: IEA electronic annotation

Genes annotated directly (1):
- ENPP4 (ectonucleotide pyrophosphatase/phosphodiesterase 4): involved in, IEA

Further genes annotated to more specific terms (5):
ADA ADA2 MAPDA URAD XDH

GO term: purine ribonucleoside catabolic process
The chemical reactions and pathways resulting in the breakdown of any purine ribonucleoside, a nucleoside in which purine base is linked to a ribose (beta-D-ribofuranose) molecule.
Identifier: GO:0046130
Synonyms: purine ribonucleoside breakdown; purine ribonucleoside catabolism; purine ribonucleoside degradation
Parent terms: is a purine nucleoside catabolic process; is a ribonucleoside catabolic process; is a purine ribonucleoside metabolic process
Child terms with annotated genes: inosine catabolic process (2); adenosine catabolic process (5)
